GO term: AMP kinase activity
Species: Schizosaccharomyces pombe
Database: Gene Ontology annotations
Description: Catalysis of the reaction: ATP + AMP = 2 ADP.
Identifier: GO:0004017
Synonyms: adenylate kinase activity
Parent terms: is a nucleoside monophosphate kinase activity
Aspect: molecular function
Evidence codes: IBA biological aspect of ancestor; IDA direct assay; IEA electronic annotation; IGI genetic interaction

Genes annotated directly (2):
- adk1 (adenylate kinase Adk1): enables, IDA PMID:8496185; IGI with SGD:S000002634 PMID:8496185; IEA; IBA
- fap7 (nucleoside-triphosphatase): enables, IEA; IBA
